regulation of gastrulation
Homo sapiens, Harmonizome dataset GO Biological Process Annotations 2023

Any process that modulates the rate or extent of gastrulation. Gastrulation is the complex and coordinated series of cellular movements that occurs at the end of cleavage during embryonic development of most animals. (Gene Ontology, GO_0010470)

Link: http://amigo.geneontology.org/amigo/term/GO_0010470
Set type: biological process
Association: gene-biological process associations from curated gene annotations
Measurement: association by literature curation

Genes (14):
CLASP1, CLASP2, CRB2, DAG1, FOXA2, LHX1, OTX2, OXSR1, PHLDB1, PHLDB2, POGLUT1, RACK1, SCX, TENM4
